# RNA transport

Organism: Mus musculus
Source: miEAA, miRPathDB GO Biological process mature

microRNAs (9):
mmu-miR-16-5p mmu-miR-1946b mmu-miR-1a-3p mmu-miR-206-3p mmu-miR-222-3p mmu-miR-3080-3p mmu-miR-3092-3p mmu-miR-511-5p mmu-miR-532-5p
